Organism: Homo sapiens
Source: RegNetwork

Targets (6):
EREG, H3C14, NANOG, SMAD3, SMAD7, SOX2

Regulator: KDM2A (lysine demethylase 2A)
